GO term: L-iditol 2-dehydrogenase (NAD+) activity
Species: Sus scrofa
Database: Gene Ontology annotations
Description: Catalysis of the reaction: L-iditol + NAD+ = L-sorbose + NADH + H+. Acts on a number of sugar alcohols, including (but not limited to) L-iditol, D-glucitol, D-xylitol, and D-galactitol.
Identifier: GO:0003939
Parent terms: is a alcohol dehydrogenase (NAD+) activity
Aspect: molecular function
Evidence codes: IBA biological aspect of ancestor; IEA electronic annotation; ISS sequence or structural similarity

Genes annotated directly (1):
- SORD (sorbitol dehydrogenase): enables, IEA; IBA; ISS
